# nonphotosensitive trichothiodystrophy 8

Organism: Caenorhabditis elegans
Source: Alliance of Genome Resources disease annotations
Evidence codes: IEA electronic annotation

A nonphotosensitive trichothiodystrophy that is characterized by brittle hair and nails and scaly skin, accompanied by failure to thrive, microcephaly, and neuromotor developmental delay that has material basis in compound heterozygous mutation in the AARS1 gene on chromosome 16q22.

Associated genes (1):
- aars-2 (Alanine--tRNA ligase, cytoplasmic): implicated via orthology, IEA based on AARS1 (Hsa)

Identifier: DOID:0061023
Synonyms: TTD8
Parent terms: is a autosomal recessive disease; is a nonphotosensitive trichothiodystrophy
